GO term: xanthine catabolic process
Species: Drosophila melanogaster
Database: Gene Ontology annotations
Description: The chemical reactions and pathways resulting in the breakdown of xanthine, 2,6-dihydroxypurine, a purine formed in the metabolic breakdown of guanine but not present in nucleic acids.
Identifier: GO:0009115
Synonyms: xanthine breakdown; xanthine catabolism; xanthine degradation
Parent terms: is a purine nucleobase catabolic process; is a xanthine metabolic process
Aspect: biological process
Evidence codes: ISS sequence or structural similarity

Genes annotated directly (1):
- ry (rosy): involved in, ISS
